GO term: organophosphate ester transport
Species: Aspergillus nidulans FGSC A4
Database: Gene Ontology annotations
Description: The directed movement of organophosphate esters into, out of or within a cell, or between cells, by means of some agent such as a transporter or pore. Organophosphate esters are small organic molecules containing phosphate ester bonds.
Identifier: GO:0015748
Parent terms: is a transport
Child terms with annotated genes: glycerophosphodiester transmembrane transport (3); nucleotide transport (18); phosphoenolpyruvate transport (1); nucleotide-sugar transmembrane transport (6); coenzyme A transport (2); phospholipid transport (23); fatty-acyl-CoA transport (3); thiamine pyrophosphate transmembrane transport (1)
Aspect: biological process
Evidence codes: IEA electronic annotation

Genes annotated directly (1):
- ANIA_10604 (uncharacterized protein): involved in, IEA

Further genes annotated to more specific terms (55):
- amcA (protein amc-1)
- ANIA_00144 (protein nrc2)
- ANIA_00257 (protein antA)
- ANIA_00346 (putative mitochondrial carrier protein (Rim2))
- ANIA_00485 (CRAL-TRIO domain-containing protein)
- ANIA_01526 (ER membrane complex subunit EMC3)
- ANIA_01950 (transient receptor potential ion channel family protein)
- ANIA_02011 (aminophospholipid-translocating P4-type ATPase DNF3)
- ANIA_02173 (calcium-binding mitochondrial carrier protein)
- ANIA_02477 (anoctamin family protein)
- ANIA_02864 (uncharacterized protein)
- ANIA_03147 (GLTP domain-containing protein)
- ANIA_03709 (CRAL-TRIO domain-containing protein)
- ANIA_03948 (putative nucleotide-sugar transporter)
- ANIA_04064 (ADP/ATP carrier protein)
- ANIA_04209 (putative nucleotide-sugar transporter)
- ANIA_04287 (putative ER to Golgi transport protein (Sly41))
- ANIA_04295 (putative mitochondrial protein sorting (Msf1))
- ANIA_04387 (putative mitochondrial carrier protein)
- ANIA_04836 (SD08430p)
- ANIA_04997 (SEC14 family lipid-binding protein)
- ANIA_05100 (CDC50/LEM3 family protein)
- ANIA_05132 (putative mitochondrial GTP/GDP transporter Ggc1)
- ANIA_05269 (uncharacterized protein)
- ANIA_05549 (putative MFS phospholipid transporter (Git1))
- ANIA_05579 (membrane morphogenesis protein VPS13)
- ANIA_05801 (putative mitochondrial carrier protein)
- ANIA_05935 (putative MFS phosphate transporter)
- ANIA_06112 (aminophospholipid-translocating P4-type ATPase DRS2)
- ANIA_06614 (aminophospholipid-translocating P4-type ATPase NEO1)
- ANIA_06785 (CRAL-TRIO domain-containing protein)
- ANIA_06853 (CRAL/TRIO domain protein)
- ANIA_06898 (ESCRT-III subunit protein DID4)
- ANIA_06920 (ESCRT-III subunit protein VPS24)
- ANIA_07106 (ESCRT-II subunit protein SNF8)
- ANIA_07165 (anoctamin family protein)
- ANIA_07304 (coenzyme A transporter)
- ANIA_08257 (scramblase family protein)
- ANIA_08280 (medium-chain fatty acid-CoA ligase faaB)
- ANIA_10303 (putative mitochondrial carrier protein)
- ANIA_10622 (uncharacterized protein)
- ANIA_10676 (putative UDP-galactose transporter)
- ANIA_10823 (putative mitochondrial folate carrier protein Flx1)
- ANIA_10983 (MSF1 domain protein)
- atg9
- gmt1
- gmt2
- hut1
- mdm12 (ERMES complex subunit MDM12)
- mdm34
- mmm1 (ERMES complex subunit MMM1)
- pmp47 (putative peroxisomal membrane protein Pmp47)
- pxa1 (putative peroxisomal ABC transporter (PXA1))
- snf7
- tpc1
